Bard1 (BRCA1 associated RING domain 1)
Mus musculus, RegNetwork

Targets (21):
- Anapc1 (anaphase promoting complex subunit 1)
- Anapc10 (anaphase promoting complex subunit 10)
- Anapc11 (anaphase promoting complex subunit 11)
- Anapc13 (anaphase promoting complex subunit 13)
- Anapc16 (anaphase promoting complex subunit 16)
- Anapc2 (anaphase promoting complex subunit 2)
- Anapc5 (anaphase-promoting complex subunit 5)
- Anapc7 (anaphase promoting complex subunit 7)
- Babam1 (BRISC and BRCA1 A complex member 1)
- Cdc16 (CDC16 cell division cycle 16)
- Cdc23 (CDC23 cell division cycle 23)
- Cdc26 (cell division cycle 26)
- Mre11a (MRE11A homolog A, double strand break repair nuclease)
- Pcbd1 (pterin 4 alpha carbinolamine dehydratase/dimerization cofactor of hepatocyte nuclear factor 1 alpha (TCF1) 1)
- Rad50 (RAD50 double strand break repair protein)
- Rbbp8 (retinoblastoma binding protein 8, endonuclease)
- Topbp1 (topoisomerase (DNA) II binding protein 1)
- Trp53 (transformation related protein 53)
- Ube2c (ubiquitin-conjugating enzyme E2C)
- Ube2s (ubiquitin-conjugating enzyme E2S)
- Uimc1 (ubiquitin interaction motif containing 1)
